# GO0007200 phospholipase c activating g protein coupled receptor signaling pathway

Organism: Homo sapiens
Source: miEAA, miRWalk GO mature

microRNAs (25):
hsa-miR-30a-5p, hsa-let-7a-5p, hsa-miR-148b-3p, hsa-miR-124-3p, hsa-miR-26b-5p, hsa-miR-589-3p, hsa-miR-17-5p, hsa-miR-215-5p, hsa-miR-106b-5p, hsa-miR-1-3p, hsa-miR-148a-3p, hsa-miR-192-5p, hsa-miR-106a-5p, hsa-miR-16-5p, hsa-miR-101-3p, hsa-miR-103a-3p, hsa-miR-877-3p, hsa-miR-484, hsa-let-7b-5p, hsa-miR-98-5p, hsa-miR-802, hsa-miR-335-5p, hsa-miR-744-5p, hsa-miR-155-5p, hsa-miR-99a-5p
